Organism: Mus musculus
Source: Mouse Genome Informatics, Mammalian Phenotype annotations of single-gene genotypes

Genes whose perturbation gives this phenotype (1):
- Nrg3 (neuregulin 3): Nrg3<ska>/Nrg3<ska> PMID:10723730

Phenotype: ectopic mammary gland
one or more of the expected number of mammary glands that differentiate during early embryogenesis is/ are not located according to the normal arrangement
Identifier: MP:0009741
Parent terms: is a abnormal mammary gland pattern
